# protein localization to motile cilium

Organism: Drosophila melanogaster
Source: Gene Ontology annotations
Aspect: biological process
Evidence codes: IBA biological aspect of ancestor

A process in which a protein is transported to, or maintained in, a location within a motile cilium.

Genes annotated directly (1):
- Rsbp15 (Radial spoke binding protein 15): involved in, IBA

Identifier: GO:0120229
Parent terms: is a protein localization to cilium
